Gene list: reproductive system
Species: Drosophila melanogaster
Database: FlyEnrichr library Anatomy GeneRIF
Set type: genes linked to the term through PubMed papers that mention both

Genes (42):
- Acf (ATP-dependent chromatin assembly factor large subunit)
- Ance (Angiotensin converting enzyme)
- asf1 (anti-silencing factor 1)
- aub (aubergine)
- bam (bag of marbles)
- BigH1 (Histone H1 variant BigH1)
- Bre1 (Bre1)
- brm (brahma)
- cas (castor)
- Cds (CDP-diacylglycerol synthase)
- chic (chickadee)
- chinmo (Chronologically inappropriate morphogenesis)
- Cul2 (Cullin 2)
- da (daughterless)
- dpp (decapentaplegic)
- egg (eggless)
- eya (eyes absent)
- eyg (eyegone)
- Fmr1 (Fragile X messenger ribonucleoprotein 1)
- hh (hedgehog)
- Hira (hira)
- htl (heartless)
- kirre (kin of irre)
- kug (kugelei)
- lin-52 (lin-52)
- Lmx1a (LIM homeobox transcription factor 1 alpha)
- mir-125 (mir-125 stem loop)
- mir-980 (mir-980 stem loop)
- mir-9a (mir-9a stem loop)
- Mlh1 (Mlh1)
- N (Notch)
- p53 (p53)
- Pak (p21-activated kinase)
- porin (porin)
- Rbfox1 (RNA-binding Fox protein 1)
- Set1 (SET domain containing 1)
- sns (sticks and stones)
- Su(var)3-3 (Suppressor of variegation 3-3)
- ths (thisbe)
- tra (transformer)
- Wnt6 (Wnt oncogene analog 6)
- yki (yorkie)
